# normal frequency of break-induced loss of heterozygosity

Organism: Schizosaccharomyces pombe
Source: PomBase single-locus phenotype annotations

A cell phenotype observed in the vegetative growth phase of the life cycle in which chromosomal truncation that would result in the loss of one of two different alleles of a gene occurs at a normal (i.e. indistinguishable from wild type) frequency.

Genes whose perturbation gives this phenotype (3):
- lig4 (DNA repair ligase Lig4): lig4delta (deletion, reporter gene assay) PMID:19798055
- rad16 (DNA repair endonuclease XPF): rad16delta (deletion, reporter gene assay) PMID:19798055
- rad52 (DNA recombination mediator Rad52 (previously Rad22)): rad52delta (deletion, reporter gene assay) PMID:19798055

Identifier: FYPO:0005945
Parent terms: is a normal cellular process during vegetative growth
